Compound: HTS-05057
Species: Homo sapiens
Database: DGIdb

Targets (4):
- NPC1 (NPC intracellular cholesterol transporter 1): DTC
- POLB (DNA polymerase beta): DTC
- RAB9A (RAB9A, member RAS oncogene family): DTC
- SUMO1 (small ubiquitin like modifier 1): DTC
